Organism: Homo sapiens
Source: Harmonizome dataset GeneRIF Biological Term Annotations
Set type: biological term
Association: gene-biological term associations from literature-supported statements describing functions of genes
Measurement: association by literature curation

Genes (42):
- ACKR1 (atypical chemokine receptor 1 (Duffy blood group))
- AGER (advanced glycosylation end-product specific receptor)
- APOH (apolipoprotein H)
- APP (amyloid beta precursor protein)
- AQP1 (aquaporin 1 (Colton blood group))
- ATP1B3 (ATPase Na+/K+ transporting subunit beta 3)
- CD47 (CD47 molecule)
- CD55 (CD55 molecule (Cromer blood group))
- CD59 (CD59 molecule (CD59 blood group))
- CDT1 (chromatin licensing and DNA replication factor 1)
- CR1 (complement C3b/C4b receptor 1 (Knops blood group))
- CRP (C-reactive protein)
- CXCL8 (C-X-C motif chemokine ligand 8)
- CYB5R3 (cytochrome b5 reductase 3)
- EDN1 (endothelin 1)
- EPO (erythropoietin)
- F2 (coagulation factor II, thrombin)
- G6PD (glucose-6-phosphate dehydrogenase)
- GNAS (GNAS complex locus)
- GPX1 (glutathione peroxidase 1)
- GYPA (glycophorin A (MNS blood group))
- HACD3 (3-hydroxyacyl-CoA dehydratase 3)
- HBB (hemoglobin subunit beta)
- HBE1 (hemoglobin subunit epsilon 1)
- HMGB1 (high mobility group box 1)
- HMOX2 (heme oxygenase 2)
- HSP90AA2P (heat shock protein 90 alpha family class A member 2, pseudogene)
- ICAM4 (intercellular adhesion molecule 4 (Landsteiner-Wiener blood group))
- MPO (myeloperoxidase)
- MTHFR (methylenetetrahydrofolate reductase)
- NOS3 (nitric oxide synthase 3)
- RHAG (Rh associated glycoprotein)
- RHCE (Rh blood group CcEe antigens)
- RHD (Rh blood group D antigen)
- SLC16A1 (solute carrier family 16 member 1)
- SLC19A1 (solute carrier family 19 member 1)
- SLC4A1 (solute carrier family 4 member 1 (Diego blood group))
- SYK (spleen associated tyrosine kinase)
- THRB (thyroid hormone receptor beta)
- TPMT (thiopurine S-methyltransferase)
- TRIM21 (tripartite motif containing 21)
- TYMS (thymidylate synthetase)

Gene set: rbc
The number of red blood cells per unit volume in a sample of venous blood. (Experimental Factor Ontology, EFO_0004305)
